transcription regulator activity
Candida tropicalis MYA-3404, Gene Ontology annotations

A molecular function that controls the rate, timing and/or magnitude of gene transcription. The function of transcriptional regulators is to modulate gene expression at the transcription step so that they are expressed in the right cell at the right time and in the right amount throughout the life of the cell and the organism. Genes are transcriptional units, and include bacterial operons.

Identifier: GO:0140110
Parent terms: is a molecular_function
Child terms with annotated genes: DNA-binding transcription factor activity (170); transcription coregulator activity (11)
Aspect: molecular function
Evidence codes: IEA electronic annotation

Genes annotated directly (2):
- CAS5 (Cas5p): enables, IEA
- ADA2 (chromatin-binding transcription regulator): enables, IEA

Further genes annotated to more specific terms (176):
ZCF13, ZCF10, CTRG_00538, ZCF21, TYE7, CTRG_02271, PPR1, SPT7, MTLA1, CTRG_04130, MIG1, CTRG_01279, ZCF20, ZCF4, CPH1, TBP1, ZCF38, SEF2, NDT80, PEX14, UME6, UGA3, HFL1, SIN3, UPC2,
CTRG_01401, CTRG_02866, RFX1, CTRG_04782, SWI6, ZCF5, GZF3, NRG1, TAC1, MBP1, ZCF26, GCN4, ZCF27, CTA7, ADR1, CTRG_03961, RFG1, ZCF15, SKO1, CTRG_01548, MAC1, CTRG_04539, HAL9, ZCF22, FGR15,
CTRG_05302, FLO8, DAL81, CTRG_02872, TEA1, ASG1, CUP9, GAT1, RTG3, CAP1, CTRG_02152, OFI1, CTRG_01522, PHO4, CRZ1, MBF1, MSN4, ZCF19, RBF1, CTRG_03210, LYS142, FKH2, MRR2, STB5, CTRG_05934,
TEC1, SEF1, HAP2, CTRG_00389, ZCF9, AGE2, CTRG_01953, CAP4, ROB1, SNF2, EFH1, WOR1, LEU3, STP2, ARG83, UGA32, CUP2, RTG1, SFL1, CZF1, RFX2, CTRG_00904, SUT1, ZCF29, UGA33,
SUA72, ZCF1, ZCF16, CTF1, FCR1, RME1, INO2, MRR1, HAC1, ECM22, GLN3, ZCF23, ZCF32, RCA1, CPH2, ZCF24, MET28, MET4, ZCF39, RIM101, NGS1, SUC1, CTA4, CTRG_03606, GAL4,
FGR27, FHL1, RPN4, ARG81, BCR1, AHR1, BRG1, CTA8, ZCF17, CTRG_04538, ZCF31, LYS14, HAP43, HCM1, ZCF30, CTRG_01992, RGT1, LYS144, ARO80, GRF10, CWT1, HAP5, YOX1, SFL2, URE2,
ZCF14, ZCF3, CTRG_05980, FCR3, ZCF8, REP1, UME7, ZCF25, ZNC1, SFU1, CTRG_02369, ZCF11, LYS143, STP1, CRZ2, WAR1, CTRG_02712, PUT3, SWI4, NGG1, MSS11, SFP1, CTRG_03475, SKN7, WOR2,
ASH1
